gamma-secretase complex
Caenorhabditis elegans, Gene Ontology annotations

A protein complex that has aspartic-type endopeptidase activity and contains a presenilin catalytic subunit (either PSEN1 or PSEN2), an APH1 subunit (multiple genes and splice variants exist), nicastrin (NCT), and presenilin enhancer (aka PEN-2 or Psenen), as the core complex. Variants of the complex with different subunit compositions differ in localization and specific substrates. Additionally, variants of the complex exist that contain a additional regulatory subunit as well as the four core subunits; known regulatory subunits include gamma-secretase-activating protein (aka gSAP), TMP1 (aka TMED10), and CD147 antigen (aka basigin). Gamma-secretase cleaves type I transmembrane protein substrates, including the cell surface receptor Notch and the amyloid-beta precursor protein.

Identifier: GO:0070765
Synonyms: presenilin complex
Parent terms: is a plasma membrane protein complex; is a catalytic complex
Aspect: cellular component
Evidence codes: IBA biological aspect of ancestor; ISS sequence or structural similarity

Genes annotated directly (6):
- aph-1 (Gamma-secretase subunit aph-1): part of, IBA; ISS PMID:11792846
- aph-2 (Nicastrin): part of, ISS PMID:10804188
- hop-1 (Presenilin hop-1): part of, IBA
- pen-2 (Gamma-secretase subunit pen-2): part of, IBA; ISS PMID:12110170
- sel-12 (Presenilin sel-12): part of, IBA; ISS PMID:7566091
- spe-4 (Presenilin spe-4): part of, IBA
